16813654-SuppFile2
Homo sapiens, Enrichr library GeneSigDB

Study: PMID:16813654
Set type: gene signatures transcribed from tables of published papers
Resource: https://pubmed.ncbi.nlm.nih.gov/22110038/

Genes (250):
5S_RRNA, AAGAB, ABHD14A, ABHD2, AC008038.1, AC010724.3, AC073610.4, AC087071.1, ACP5, ADAP2, ADGRL2, AHCYL1, AK1, ALDOA, AMYP1, ANKRD6, ANXA2P2, ANXA3, ANXA8, AP2B1, ARAF, ARF4, ARHGAP12, ARHGAP19, ARPC5L,
ASB1, ATP6V0B, BABAM1, BLOC1S1, C14orf93, C1orf115, C1QA, C1QB, C2, C5AR1, CA12, CD163, CDC14B, CDC20, CDC50B, CDKN1C, CELF1, COL4A1, COL4A2, COPE, CTD-2287O16.1, CTSB, DCAF15, DHFR, DNASE2,
DSC3, DST, DTL, EEIG1, EIF3L, EIF4G1, ELF5, EXPH5, FAM13A, FCER1G, FCGR1CP, FICD, FLNB, FOXC1, FRZB, FYN, GALNT3, GATA6, GDPD5, GOLGA1, GOLGA8A, GOLGA8B, GPM6B, GPX1, GRAMD2B,
GRB2, GRINA, GTF2I, H2AX, HLA-B, HLA-C, HLA-G, HMOX1, HOXA5, HOXA9, HPN, HSPA13, HSPA4, HSPA9, IFI30, IGFBP5, IL17RC, IP6K1, IRF7, ITPK1, JMJD1C, KANK1, KIT, KRT14, KRT17,
KRT6B, LAPTM5, LARP6, LCMT2, LGALS9, LSM4, MACROH2A1, MAPKAPK2, MAU2, MEF2D, MGAT2, MICB, MID1, MIR1226, MKI67, MMP11, MRPL34, MYDGF, NAP1L1, NDC1, NDRG2, NDUFAF3, NFASC, NINJ1, NIPSNAP3B,
NLK, NUSAP1, OLR1, ORMDL2, PAK2, PCLAF, PCMTD2, PCYT1A, PDGFA, PDHB, PDIA3, PDZD8, PDZRN3, PER3, PFKL, PGAP6, PHF3, PKM, PLAAT4, PLAGL1, PLAUR, PNMA8A, PPP2CA, PRC1, PRDX1,
PRKCD, PRKD3, PROM1, PSMA5, PSMB9, PTBP3, PTCH1, QTMAN, RAB31, RAB8A, RBM48, RBMS1, REEP5, RHOC, RP11-110C15.4, RP11-122C9.1, RP11-392O18.1, RP11-54B9.2, RP11-641D5.1, RP4-753P9.3, RP5-874C20.3, RPL18, RPL37, RPL5, RPLP2,
RPS10P2, RPS17P5, RPS27A, RPS29, RPS9, RRM2, S100A2, SAR1B, SATB1, SCML2, SERPINA1, SFRP1, SH3GLB1, SHC3, SHMT2, SHROOM2, SIAH2, SIGLEC1, SIVA1, SLC16A3, SLC29A1, SMC4, SNORD38, SNORD58, SNX1,
SNX16, SOBP, SOCS5, SOX9, SPCS1, SPRY2, SPTAN1, SQOR, STC1, STXBP2, SULF1, SUMO3, SYNM, TANK, TAT, TCAF1, TCF7L2, TCTA, TGFB1, TGFBI, THBS1, TIMP1, TMEM168, TMEM208, TMEM255A,
TMX4, TNN, TOPORS, TP63, TRIM2, TRIM29, TRPV2, TUSC2, TWF2, TYMP, U6, UBE2D2, UBE2E3, UBE2K, UQCRC1, USP48, WASF3, WDR1, YIPF1, ZFP36L2, ZFTA, ZNF14, ZNF180, ZNF750, ZSCAN2-AS1
